GO term: U2-type post-mRNA release spliceosomal complex
Species: Sus scrofa
Database: Gene Ontology annotations
Description: A spliceosomal complex that is formed following the release of the spliced product from the post-spliceosomal complex and contains the excised intron and the U2, U5 and U6 snRNPs.
Identifier: GO:0071008
Synonyms: major post-mRNA release spliceosomal complex; U2/U5/U6 snRNP complex; U2/U5/U6 tri-snRNP complex
Parent terms: is a U2-type spliceosomal complex; is a post-mRNA release spliceosomal complex
Aspect: cellular component
Evidence codes: IBA biological aspect of ancestor; IEA electronic annotation; ISS sequence or structural similarity

Genes annotated directly (3):
- DHX15 (DEAH-box helicase 15): colocalizes with, IEA
- GCFC2 (GC-rich sequence DNA-binding factor 2): part of, IEA
- TFIP11 (tuftelin interacting protein 11): part of, ISS; IBA; IEA
